GO term: trachea gland development
Species: Rattus norvegicus
Database: Gene Ontology annotations
Description: The progression of a trachea gland over time, from its formation to the mature structure. Trachea glands are found under the mucus of the trachea and secrete mucus, and agents that help protect the lung from injury and infection.
Identifier: GO:0061153
Parent terms: is a gland development; part of trachea submucosa development
Aspect: biological process
Evidence codes: ISO sequence orthology

Genes annotated directly (3):
- Eda (ectodysplasin-A): acts upstream of or within, ISO
- Edaradd (EDAR associated via death domain): acts upstream of or within, ISO
- Lef1 (lymphoid enhancer binding factor 1): acts upstream of or within, ISO
